# axoneme assembly

Organism: Xenopus tropicalis
Source: Gene Ontology annotations
Aspect: biological process
Evidence codes: IBA biological aspect of ancestor; IEA electronic annotation; ISS sequence or structural similarity

The assembly and organization of an axoneme, the bundle of microtubules and associated proteins that forms the core of cilia (also called flagella) in eukaryotic cells and is responsible for their movements.

Genes annotated directly (3):
- ccdc40 (coiled-coil domain 40 molecular ruler complex subunit): acts upstream of or within, IEA | involved in, IBA
- ift56 (intraflagellar transport 56): acts upstream of or within, ISS
- rsph9 (radial spoke head 9 homolog): acts upstream of or within, IEA | involved in, IBA

Genes annotated directly: acts upstream of or within, IEA (11):
ccdc42.2, ccdc42.3, cfap46, dcx, dnah3, dnah7, drc1, drc2, LOC100490346, LOC116411510, pierce2

Genes annotated directly: involved in, IBA (26):
LOC101730911 jhy drc4 rsph1 spag16 LOC100493511 LOC100489248 LOC116410516 LOC105946870 LOC101730880 dnaaf1 LOC100490189 LOC105947023 cplane2 rsph6a LOC101731483 LOC100496251 ttll3 LOC116409496 LOC116408257 LOC108648942 LOC116409788 XB5950141 rp1l1 LOC101734221
LOC116411000

Further genes annotated to more specific terms (36):
armc2, ccdc39, cfap157, cfap206, cfap43, cfap44, cfap47, cfap65, daw1, dnaaf10, dnaaf11, dnaaf19, dnaaf2, dnaaf3, dnaaf4, dnaaf5, dnaaf6, dnah12, dnai1, dnai2, dnai3, dnal1, drc7, hydin, iqcg,
lrrc61, odad1, odad3, odad4, spag17, spef2, tpgs1, ttc12, ttll1, ttll5, zmynd10

Identifier: GO:0035082
Synonyms: ciliary axoneme assembly; cilium axoneme assembly; flagellar axoneme assembly; flagellum axoneme assembly
Parent terms: is a microtubule bundle formation; is a cellular component assembly; part of cilium assembly
Child terms with annotated genes: sperm axoneme assembly (15); axonemal dynein complex assembly (22); axonemal central apparatus assembly (2)
